Curated Gene Ontology annotations of one organism
Evidence codes: ISS sequence or structural similarity

mitochondrial inner membrane (cellular component, GO:0005743)
- MT-CYB (Cytochrome b): located in, ISS

Organism: Monodelphis adusta
